Brachycephalus ephippium: curated Gene Ontology annotations
Source: UniProt-GOA
Evidence codes: EXP inferred from experiment

extracellular region (cellular component, GO:0005576)
- P0DV72 (Bradykinin-potentiating peptide Brachy): located in, EXP PMID:26661890
